# Leber congenital amaurosis 11

Organism: Homo sapiens
Source: Rat Genome Database disease ontology annotations
Evidence codes: EXP inferred from experiment; IAGP association of genotype and phenotype

A Leber congenital amaurosis that has material basis in mutation n the IMPDH1 gene on chromosome 7q31.3-q32.

Genes annotated directly (1):
- IMPDH1 (inosine monophosphate dehydrogenase 1): EXP from CTD; IAGP from ClinVar; IAGP from OMIM; 4 more

Identifier: DOID:0110216
Synonyms: LCA11
Parent terms: is a autosomal dominant disease; is a Leber congenital amaurosis
